Organism: Danio rerio
Source: FishEnrichr library GO Biological Process 2018
Set type: genes annotated to a Gene Ontology biological process

Genes (27):
- rbpja (recombination signal binding protein for immunoglobulin kappa J region a)
- setdb2 (SET domain bifurcated histone lysine methyltransferase 2)
- thrb (thyroid hormone receptor beta)
- hhex (hematopoietically expressed homeobox)
- sox4a (SRY-box transcription factor 4a)
- six6b (SIX homeobox 6b)
- ldb2b (LIM domain binding 2b)
- pparda (peroxisome proliferator-activated receptor delta a)
- ppardb (peroxisome proliferator-activated receptor delta b)
- sin3ab (SIN3 transcription regulator family member Ab)
- six6a (SIX homeobox 6a)
- ldb1a (LIM domain binding 1a)
- bmi1a (BMI1 proto-oncogene, polycomb ring finger a)
- hif1ab (hypoxia inducible factor 1 subunit alpha b)
- rbpjb (recombination signal binding protein for immunoglobulin kappa J region b)
- sox4b (SRY-box transcription factor 4b)
- her2 (hairy-related 2)
- bmi1b (BMI1 proto-oncogene, polycomb ring finger b)
- eed (embryonic ectoderm development)
- zhx2a (zinc fingers and homeoboxes 2a)
- e2f7 (E2F transcription factor 7)
- e2f8 (E2F transcription factor 8)
- nr1d2b (nuclear receptor subfamily 1, group D, member 2b)
- her1 (hairy-related 1)
- hes3 (hes family bHLH transcription factor 3)
- ldb2a (LIM domain binding 2a)
- sin3aa (SIN3 transcription regulator family member Aa)

Set: hoxa13a
